Organism: Homo sapiens
Source: DrugCentral

Targets (4):
- GLRB (glycine receptor beta): blocker; pIC50 4.6; ion channel
- GLRA2 (glycine receptor alpha 2): blocker; pIC50 4.9; ion channel
- GLRA1 (glycine receptor alpha 1): pIC50 5.28; ion channel
- GLRA3 (glycine receptor alpha 3): pIC50 5.22; ion channel

Compound: picrotin
